Set: DEPDC5 human tf ARCHS4 coexpression
Species: Homo sapiens
Database: Enrichr library ARCHS4 TFs Coexp
Set type: genes whose expression correlates most with the named gene across public RNA-seq samples
Resource: http://amp.pharm.mssm.edu/archs4

Genes (299):
CNOT6L, SETD2, FCRL1, TRAPPC10, DENND2D, CD37, RPS6P22, HCLS1, ALG11, P2RY8, TEX9, MARF1, SZT2, POTEC, CECR7, HTN1, AKAP13, NLRP8, NCKAP1L, PRDM2, TMED8, RBM6, ZC3H11D, MYCBP, PIKFYVE,
HEATR5B, KCNH7, PTK2B, NACA2, RP11-311P8.2, RPL27AP8, SMG1P1, FCHSD2, ZNF471, CTD-2207O23.3, RASGRP2, CCDC57, ATP2A3, MYSM1, DNM1P47, AKR1B15, P2RY10, AKNA, MCTP2, MTMR8, KIAA0040, CCDC169, PAX5, RP1-159A19.3, AP002962.1,
PSTPIP1, FGF13, PCNPP1, DNHD1, WSCD2, LDHAL6CP, RPL41P5, APOL4, NODAL, KANSL1, KCNV1, FBXL2, ARHGAP4, CFLAR, BIN2, INO80C, ANKS3, UVSSA, RP11-460E7.8, ASB3, IMMTP1, PIK3AP1, AC091304.1, SPN, FCRL3,
CCDC144A, LPIN2, SUCLG2P4, GRAPL, RP5-1063M23.3, RP3-486D24.1, MAP3K1, RP11-455G16.1, CHD2, TEP1, BCL2, CYP46A1, ANKLE1, DDHD1, STAG3L3, RP11-536C10.3, AL590762.10, RP11-646I6.3, DENND4A, FLI1, IL2RB, CCDC88C, CFAP69, CYFIP2, MX2,
KLHL6, NF1P9, PARVG, ANKRD36BP2, IL4R, SMG1, SYNE3, SCART1, FAM111B, STK4, ARHGAP17, POU5F2, SMARCA2, FSIP2, EIF3EP1, FAM193A, SP110, MS4A1, DOCK8, SNX29P2, SLC9C2, DNAH1, CLEC17A, NBPF12, RPL7AP73,
GOLGA2P11, RUBCNL, GADL1, CIITA, CTB-133G6.1, MCOLN2, ZNF280D, RPL35P4, ELMO1, RP11-453N18.1, PCNX1, FBXO15, RP11-305M3.2, IKZF1, AMY1A, ARPC1B, FAM231D, SLFN12L, SIGLEC10, NAPG, GOLGA2P5, ANKRD36C, PTPN6, HELB, USH2A,
BTK, NIBAN3, ERVW-1, SHISA9, MYO1G, VIPR1, ZNF736P9Y, TMEM229B, ADCY7, ZDHHC15, RP11-463O9.1, FAM241A, RPAP2, RDH16, PMS2P3, SLC22A25, OLA1P3, EFCAB3, AC008072.1, GPRIN3, CARD11, PARP15, MAP4K2, HLA-L, ARL17A,
ATM, DOCK2, FRK, CNTRL, RNPS1P1, ADAM32, SPG11, FGD2, CCDC125, B4GALNT2, TCAM1P, TPH2, KIR2DL1, PLEKHM1P1, BLK, FCMR, SETDB2, INPP5D, ANKRD20A19P, SSH2, AC098824.6, ALPK1, IGFL4, MIPOL1, NPIPB5,
TEX14, RP11-438J1.1, FAM106A, HELQ, NAIP, FSCN2, ITPR2, CYB5R4, PIK3CG, RCSD1, LNPEP, ZSCAN30, RNF4, GLIPR1L2, AL354822.1, ZNF669, NXNL2, FCRL2, MAP4K1, CLEC16A, NOPCHAP1, CEP295NL, KMT2C, RPS6P2, AL023806.1,
SP140, LINC02898, DPY19L2P2, TCAF2, GGA2, ZFYVE26, PLCL2, SMG1P2, BRAF, FCRL5, REL, IKZF3, TIGD1, STK10, KYNU, RP11-420K10.1, CLN5, SETX, DYNAP, RPL11P5, CLIC1P1, CCDC88B, PDS5A, ZNF318, WDFY4,
AP000347.2, ACTR3B, RP11-1070B7.3, VPS13C, AC131263.1, TRAPPC3L, ANP32AP1, RP13-492C18.2, ERCC6, CD180, FAM228B, AC005154.8, MBNL1, CTD-2031P19.4, RP11-545J16.1, RP11-564A8.8, PLEKHA2, ACTR3, SUSD6, MTRES1, RP11-749H20.3, ANKRD44, CRLF3, RP11-235E17.2, CH17-385C13.2,
N4BP2L2, RPSAP39, TRABD2A, KIAA1328, MYCBP2, CDKAL1, EP400P1, ATP9B, SYK, SPATA6L, SECISBP2, NAP1L4P3, CDC14A, CD19, PRDM7, VPS13B, TEX35, ZNF224, TMEM131L, BP-2171C21.6, BOD1L1, UBASH3A, DENND3, CTD-2192J16.17
